Organism: Homo sapiens
Source: TFLink, small-scale evidence

Targets (2):
- SPAST (spastin): inferred by curator [TRRUST]; PMID 22574173, 29087512
- TUBB3 (tubulin beta 3 class III): inferred by curator [TRRUST]; PMID 29087512, 21124928

Transcription factor: SOX11 (SRY-box transcription factor 11)
